spermatogenic failure 103
Xenopus tropicalis, Alliance of Genome Resources disease annotations

A spermatogenic failure that is characterized by male infertility due to nonobstructive azoospermia resulting from meiotic arrest and that has material basis in homozygous or compound heterozygous mutation in the MEI1 gene on chromosome 22q13.

Identifier: DOID:0081470
Parent terms: is a autosomal dominant disease; is a spermatogenic failure
Evidence codes: IEA electronic annotation

Associated genes (1):
- mei1 (meiotic double-stranded break formation protein 1): implicated via orthology, IEA based on MEI1 (Hsa)
